Organism: Homo sapiens
Source: Harmonizome dataset GWASdb SNP-Disease Associations
Set type: disease
Association: gene-disease associations by manual GWAS curation
Measurement: genetic association by data aggregation from genome-wide association and other genetic association studies

Genes (301):
HECTD4, GGT1, PNPLA3, HNF1A, ABO, EXOC3L4, TSBP1, HCP5, HLA-DPB1, ZNF827, ADAMTS13, GPLD1, RORA, HLA-DQB1, JMJD1C, NAB1, GCKR, IL12RB2, TNFRSF13B, HPN, TNPO3, MST1, MICAL3, FUT2, MIR22HG,
TNFSF15, C12orf43, SPIB, BTNL2, RPL3, OASL, CLEC16A, BAG6, MYO1B, RAD51B, TNFSF8, TIMMDC1, HLA-DRA, SLC2A2, EHMT2, MAGI2, RPS6KA4, ARHGAP31, TMEM39A, ITGA1, SLC39A11, IL7R, PBX2, WDR70, LOC100506272,
DLG5, ABHD12, ATP8B1, EFHD1, CD276, PRRC2A, GPANK1, TNFRSF1A, ABCB11, GPR35, ST3GAL4, IKZF3, DENND1B, MLIP, MLXIPL, FADS2, ASTN2, RPS11, CEPT1, ELL2, ST6GAL1, PRDM16, AK8, STK26, FRMD5,
PPARG, PLCL2, MED1, TCF4, CSMD1, PRICKLE1, COL17A1, ELMO1, TP63, ABCC8, PSMC3, CDK12, SDK1, LY6G5B, FRMD7, ST6GALNAC3, PLCB1, FBXL20, SLC17A8, PAX3, GRIK1, CNTN5, CELF2, HPCAL1, GLI3,
MANBA, LMX1A, CHRNA3, LY86-AS1, GAS7, IL2RA, GOT1, STAT4, HDAC7, LINC00540, CCDC88B, PLXNA4, HNF4A, PTPRU, CERS3, LBH, TMEM117, ADAMTS9, ACOT9, VPS26B, KIF3A, MAMDC2, ITPK1, BSPRY, AIF1,
CORO2A, CCDC102B, GMDS, HNRNPK, ALG10B, KIRREL3, LOC643542, MCTP2, GALNT13, THSD7B, RGS5, EFHC2, TRPM1, EXOC1, LOC100505718, LMF1, MACIR, MAPT, ROBO1, PCBP3, MUC5B, ETNK2, COLEC12, HSF2, DMD,
KLF5, ABHD17C, CDH13, TNFSF13B, ADAMTS17, ABTB2, ARHGAP15, IFT38, MGRN1, PLEKHG1, VWC2L, ART3, TENM4, SERPINB8, ALDH1A3, MAN2A1, IL23R, SUPT3H, KCNJ3, STAM, RNF34, MCTP1, NLRP5, SPAG16, LAMA4,
UBASH3A, PCBD2, PSORS1C1, RAP1GAP2, ADD3, THBS2, HID1, HDAC4, TNRC18, LOC100506944, SLC60A1, VIT, CD9, STK35, SYN3, FHIT, GNAS, TDRD5, ENPEP, WDR7, NELL1, ACAD9, PTGFRN, GFRA2, PVT1,
SERINC5, CREB3L3, CACNA1H, DNTTIP1, TPD52L1, PRKCA, SLC26A9, ADARB2, GRIA4, NEB, UTRN, NR2C2, FBXO39, PTPRN2, CASC15, STAB1, LOC339622, PRKCE, XPO7, SLIT2, WFDC3, DAAM2, SLCO3A1, SYNE3, METTL22,
DMRT1, ERC1, FGD5, CALD1, CYP7B1, LCT, LRCH1, GRID2, TRRAP, TNFRSF11B, AJAP1, MTUS2, PDE1A, ZPR1, GLDC, LY9, THSD7A, TNFAIP1, SMURF1, EMC2, OSBPL3, SLC22A12, KDM4C, PEX14, TSC1,
KLHL29, LRFN2, AGBL4, HIBADH, PKHD1L1, CNTN4, GPC6, LYZL2, ONECUT1, ZNF221, CDH4, GRID1, TTBK1, CEP85, FAM107B, UBE2D3, ZDHHC6, MCC, ANXA2, GALNT18, SDCCAG8, LMX1B, LIPK, ELL, MSH6,
PARD3B, LHX6, HNF1B, MED15, CRTAC1, DLGAP2, RBFOX1, ZNF214, PPFIA2, PLPPR1, SLC25A19, TRAF4, IFT54, LARS2, FBXL13, HIP1, FGF14, CHST9, PTPN13, CSMD2, ADAM17, NOD2, FCHO1, ADAMTS2, SDHAF3,
LANCL2

Gene set: hepatobiliary disease
A gastrointestinal system disease that is located_in the liver and/or biliary tract. (Human Disease Ontology, DOID_3118)
Link: http://jjwanglab.org/gwasdb/gwasdb2/gwasdb2/go_trait/DOID:3118
